Organism: Rattus norvegicus
Source: Gene Ontology annotations
Aspect: biological process
Evidence codes: IBA biological aspect of ancestor; IEA electronic annotation; IMP mutant phenotype; ISO sequence orthology

Genes annotated directly (7):
- Cep83 (centrosomal protein 83): acts upstream of or within, ISO | involved in, IBA
- Dlg1 (discs large MAGUK scaffold protein 1): involved in, ISO
- Ezr (ezrin): involved in, ISO
- Fhod1 (formin homology 2 domain containing 1): acts upstream of or within, ISO
- Misp (mitotic spindle positioning): involved in, IEA; ISO
- Pafah1b1 (platelet-activating factor acetylhydrolase 1b, regulatory subunit 1): involved in, IMP PMID:17618279
- Pkhd1 (PKHD1 ciliary IPT domain containing fibrocystin/polyductin): involved in, ISO

GO term: establishment of centrosome localization
The directed movement of the centrosome to a specific location.
Identifier: GO:0051660
Synonyms: centrosome positioning; establishment of centrosome localisation
Parent terms: is a centrosome localization; is a establishment of localization in cell; is a establishment of organelle localization
